Organism: Homo sapiens
Source: singleCellBase
Tissue: Kidney

Markers, PMID 32107344 (2):
MMP7 VCAM1

Cell type: Dtl, Kidney
Papers: Single cell transcriptomics identifies focal segmental glomerulosclerosis remission endothelial biomarker
